# mitotic spindle checkpoint signaling

Organism: Homo sapiens
Source: Harmonizome dataset GO Biological Process Annotations 2025
Set type: biological process
Association: gene-biological process associations from curated gene annotations
Measurement: association by literature curation

Genes (28):
- ATM (ATM serine/threonine kinase)
- BIRC5 (baculoviral IAP repeat containing 5)
- BUB1 (BUB1 mitotic checkpoint serine/threonine kinase)
- BUB1B (BUB1 mitotic checkpoint serine/threonine kinase B)
- BUB3 (BUB3 mitotic checkpoint protein)
- CDC20 (cell division cycle 20)
- CENPF (centromere protein F)
- HASPIN (histone H3 associated protein kinase)
- KCNN4 (potassium calcium-activated channel subfamily N member 4)
- KLHL22 (kelch like family member 22)
- KNTC1 (kinetochore associated 1)
- MAD1L1 (mitotic arrest deficient 1 like 1)
- MAD2L1 (mitotic arrest deficient 2 like 1)
- MAD2L2 (mitotic arrest deficient 2 like 2)
- NDC80 (NDC80 kinetochore complex component)
- NUF2 (NUF2 component of NDC80 kinetochore complex)
- PLK1 (polo like kinase 1)
- PROC (protein C, inactivator of coagulation factors Va and VIIIa)
- SPC24 (SPC24 component of NDC80 kinetochore complex)
- SPC25 (SPC25 component of NDC80 kinetochore complex)
- TEX14 (testis expressed 14, intercellular bridge forming factor)
- TPR (translocated promoter region, nuclear basket protein)
- TRIP13 (thyroid hormone receptor interactor 13)
- TTK (TTK protein kinase)
- ZNF207 (zinc finger protein 207)
- ZW10 (zw10 kinetochore protein)
- ZWILCH (zwilch kinetochore protein)
- ZWINT (ZW10 interacting kinetochore protein)

Link: http://amigo.geneontology.org/amigo/term/GO:0071174
